Organism: Rattus norvegicus
Source: miRDB v6.0
Method: targets predicted by MirTarget, scored from 50 to 100; a score above 80 is most likely real

Predicted targets, score 80 to 90 (20):
Pigh, Gcgr, Dsn1, Cdc27, Elovl2, Zkscan8, Mblac1, Naa50, Kif3b, Nup160, Prkch, Tmem178b, Prkaa2, Nckap1l, Baz2a, Tollip, Sfrp4, B3gnt3, Colq, Etf1

Predicted targets, score 90 to 100 (7):
Ap1s3, Cplx1, Dpy30, Eeig2, Foxp2, Pi15, Slc13a1

microRNA: rno-miR-493-3p
